# ICD10:L5

Organism: Homo sapiens
Source: DISEASES (Jensen lab), knowledge channel; confidence from 1 to 5

Genes annotated directly (1):
- ADGRE2 (adhesion G protein-coupled receptor E2): confidence 5, MedlinePlus
